# abnormal hypaxial muscle morphology

Organism: Mus musculus (genes given as human orthologs)
Source: Harmonizome dataset MPO Gene-Phenotype Associations
Set type: phenotype
Association: gene-phenotype associations from phenotyping studies of knockout mice
Measurement: association by various assays depending on phenotype

any structural anomaly of the muscles derived from the lateral myotome and lateral portion of the dermomyotome; these include the thoracic intercostal and abdominal muscles, limb muscles and superficial back muscles, as well as the diaphragm and the tip of the tongue (Mammalian Phenotype Ontology, MP_0003358)

Genes (103):
- ADAM19 (ADAM metallopeptidase domain 19)
- LOX (lysyl oxidase)
- SGCG (sarcoglycan gamma)
- MTM1 (myotubularin 1)
- DMD (dystrophin)
- RET (ret proto-oncogene)
- WT1 (WT1 transcription factor)
- PLIN1 (perilipin 1)
- GAB1 (GRB2 associated binding protein 1)
- COL12A1 (collagen type XII alpha 1 chain)
- NRG1 (neuregulin 1)
- CLIP3 (CAP-Gly domain containing linker protein 3)
- CAPN3 (calpain 3)
- HOXB4 (homeobox B4)
- SLC4A4 (solute carrier family 4 member 4)
- SLIT3 (slit guidance ligand 3)
- MET (MET proto-oncogene, receptor tyrosine kinase)
- DOCK1 (dedicator of cytokinesis 1)
- MYOG (myogenin)
- SGCA (sarcoglycan alpha)
- KIF7 (kinesin family member 7)
- WFIKKN2 (WAP, follistatin/kazal, immunoglobulin, kunitz and netrin domain containing 2)
- ROBO4 (roundabout guidance receptor 4)
- INHBB (inhibin subunit beta B)
- RYR1 (ryanodine receptor 1)
- KL (klotho)
- MYOF (myoferlin)
- LRP1 (LDL receptor related protein 1)
- LAMC1 (laminin subunit gamma 1)
- MUSK (muscle associated receptor tyrosine kinase)
- FKRP (fukutin related protein)
- DNASE2 (deoxyribonuclease 2, lysosomal)
- RPS6KB1 (ribosomal protein S6 kinase B1)
- TTN (titin)
- TRIM63 (tripartite motif containing 63)
- EFEMP2 (EGF-like fibulin extracellular matrix protein 2)
- EMD (emerin)
- NFATC3 (nuclear factor of activated T cells 3)
- MYF6 (myogenic factor 6)
- LBX1 (ladybird homeobox 1)
- KY (kyphoscoliosis peptidase)
- CHAT (choline O-acetyltransferase)
- PPARGC1A (PPARG coactivator 1 alpha)
- TGFB1 (transforming growth factor beta 1)
- GARS1 (glycyl-tRNA synthetase 1)
- ILF3 (interleukin enhancer binding factor 3)
- CHRNG (cholinergic receptor nicotinic gamma subunit)
- WDR35 (WD repeat domain 35)
- TRIM55 (tripartite motif containing 55)
- FLNC (filamin C)
- WFIKKN1 (WAP, follistatin/kazal, immunoglobulin, kunitz and netrin domain containing 1)
- MYCBP2 (MYC binding protein 2)
- SSPN (sarcospan)
- STAC3 (SH3 and cysteine rich domain 3)
- MB (myoglobin)
- SGCB (sarcoglycan beta)
- LMNA (lamin A/C)
- MSTN (myostatin)
- SOX7 (SRY-box transcription factor 7)
- HIF1AN (hypoxia inducible factor 1 subunit alpha inhibitor)
- FGFRL1 (fibroblast growth factor receptor like 1)
- FUZ (fuzzy planar cell polarity protein)
- ZFPM2 (zinc finger protein, FOG family member 2)
- FST (follistatin)
- MYT1 (myelin transcription factor 1)
- MMP9 (matrix metallopeptidase 9)
- IGHMBP2 (immunoglobulin mu DNA binding protein 2)
- FGF10 (fibroblast growth factor 10)
- LMNB1 (lamin B1)
- RND3 (Rho family GTPase 3)
- SELENON (selenoprotein N)
- PAX9 (paired box 9)
- IGFBP3 (insulin like growth factor binding protein 3)
- IFRD1 (interferon related developmental regulator 1)
- GATA4 (GATA binding protein 4)
- NMNAT2 (nicotinamide nucleotide adenylyltransferase 2)
- DES (desmin)
- PAX3 (paired box 3)
- PAX7 (paired box 7)
- FOXJ3 (forkhead box J3)
- CACNA1S (calcium voltage-gated channel subunit alpha1 S)
- SNAP25 (synaptosome associated protein 25)
- PBX1 (PBX homeobox 1)
- COL6A1 (collagen type VI alpha 1 chain)
- EDNRB (endothelin receptor type B)
- MNX1 (motor neuron and pancreas homeobox 1)
- HLX (H2.0 like homeobox)
- TCF15 (transcription factor 15)
- TNNT3 (troponin T3, fast skeletal type)
- ECEL1 (endothelin converting enzyme like 1)
- ITGA7 (integrin subunit alpha 7)
- LARGE1 (LARGE xylosyl- and glucuronyltransferase 1)
- FBN1 (fibrillin 1)
- MYOZ1 (myozenin 1)
- BARX2 (BARX homeobox 2)
- SIX1 (SIX homeobox 1)
- ATP2A1 (ATPase sarcoplasmic/endoplasmic reticulum Ca2+ transporting 1)
- PDGFRA (platelet derived growth factor receptor alpha)
- INHBA (inhibin subunit beta A)
- H6PD (hexose-6-phosphate dehydrogenase/glucose 1-dehydrogenase)
- FREM1 (FRAS1 related extracellular matrix 1)
- HADHA (hydroxyacyl-CoA dehydrogenase trifunctional multienzyme complex subunit alpha)
- MEOX2 (mesenchyme homeobox 2)

Link: http://www.informatics.jax.org/searches/Phat.cgi?id=MP:0003358
